Organism: Homo sapiens
Source: Harmonizome dataset DisGeNET Gene-Disease Associations
Set type: disease
Association: gene-disease associations curated from genetic association studies
Measurement: genetic association by data aggregation from genome-wide association and other genetic association studies

Genes (11):
CD48, HLA-DQA1, IFNG, IGFALS, IL17A, IL1A, IL1B, PI3, SOD1, TGM2, TGM6

Gene set: Gluten Sensitivity
Link: https://www.disgenet.org/browser/0/1/0/C0850024
